Gene list: GOBP_NEGATIVE_REGULATION_OF_T_CELL_APOPTOTIC_PROCESS
Species: Homo sapiens
Database: MSigDB 2026.2.Hs, GO biological process
Description: negative regulation of T cell apoptotic process
Exact source: GO:0070233

Members (11):
FADD, PTCRA, ST3GAL1, PRKCQ, JAK3, ARG2, PIP, RORC, TSC22D3, CCL5, BMP4
